Relations of Homo sapiens CARF in MSigDB transcription factor motif sets, through Pathway Commons

CARF has its expression controlled by CUX1; E4F1; ELK1; ETS2; GABPA; GABPB2; GATA4; GTF3A; HOXA4; HSF1; LEF1; MAZ; NRF1; POU2F1; SP1.